# NONO (non-POU domain containing octamer binding) (part 4 of 5)

Organism: Homo sapiens
Source: GTRD 20.06
Method: at least one ChIP-seq meta-cluster of the factor in the promoter, -1000 to +100 bp from the transcription start site

Bound genes, continued:
MPV17L, MPV17L2, MPZ, MPZL1, MPZL2, MPZL3, MRAP2, MRAS, MRE11, MRFAP1, MRFAP1L1, MRFAP1L2, MRGBP, MRI1, MRM1, MRM2, MRM3, MRNIP, MRNIP-DT, MROCKI, MROH1, MROH6, MROH8, MRPL1, MRPL10,
MRPL11, MRPL12, MRPL13, MRPL14, MRPL15, MRPL16, MRPL17, MRPL18, MRPL19, MRPL2, MRPL20, MRPL20-AS1, MRPL21, MRPL22, MRPL24, MRPL27, MRPL3, MRPL30, MRPL32, MRPL33, MRPL34, MRPL35, MRPL36, MRPL37, MRPL38,
MRPL39, MRPL4, MRPL40, MRPL42, MRPL43, MRPL44, MRPL45, MRPL46, MRPL47, MRPL48, MRPL49, MRPL51, MRPL52, MRPL53, MRPL54, MRPL55, MRPL57, MRPL58, MRPL9, MRPS10, MRPS11, MRPS12, MRPS14, MRPS15, MRPS16,
MRPS17, MRPS18A, MRPS18B, MRPS18C, MRPS2, MRPS21, MRPS22, MRPS23, MRPS24, MRPS25, MRPS26, MRPS27, MRPS28, MRPS30, MRPS30-DT, MRPS31, MRPS31P5, MRPS33, MRPS34, MRPS35, MRPS5, MRPS6, MRPS7, MRPS9, MRRF,
MRS2, MRTFA, MRTFB, MRTO4, MSANTD2, MSANTD2-AS1, MSANTD3, MSANTD4, MSH2, MSH3, MSH5, MSH5-SAPCD1, MSH6, MSI1, MSI2, MSL1, MSL2, MSL3, MSLN, MSMO1, MSMP, MSRA, MSRB1, MST1, MST1L,
MST1R, MSTO1, MSX1, MT-ATP6, MT-CO1, MT-CO2, MT-CO3, MT-ND1, MT-ND2, MT-ND4, MT-ND4L, MT-RNR1, MT-TD, MT-TF, MT-TI, MT-TL1, MT-TM, MT-TP, MT-TQ, MT-TR, MT-TW, MT1E, MT1F, MT1G, MT1X,
MT2A, MTA1, MTA1-DT, MTA2, MTA3, MTAP, MTARC1, MTARC2, MTBP, MTCH1, MTCH2, MTCL1, MTCL2, MTCO3P12, MTCP1, MTDH, MTERF1, MTERF2, MTERF3, MTERF4, MTF1, MTF2, MTFMT, MTFP1, MTFR1,
MTFR1L, MTFR2, MTG1, MTG2, MTHFD1, MTHFD1L, MTHFD1LP1, MTHFD2, MTHFD2L, MTHFR, MTHFS, MTHFSD, MTIF2, MTLN, MTM1, MTMR1, MTMR10, MTMR12, MTMR14, MTMR2, MTMR3, MTMR4, MTMR8, MTMR9, MTMR9LP,
MTNAP1, MTND5P11, MTND5P12, MTO1, MTOR, MTPAP, MTPN, MTR, MTRES1, MTREX, MTRF1, MTRF1L, MTRFR, MTRR, MTSS1, MTSS2, MTTP, MTURN, MTUS1, MTUS1-DT, MTX1, MTX2, MTX3, MUC1, MUL1,
MUS81, MUTYH, MVB12A, MVD, MVK, MVP, MX1, MX2, MXD1, MXD3, MXD4, MXI1, MXRA7, MXRA8, MYADM, MYB, MYBBP1A, MYBL1, MYBL2, MYBPHL, MYC, MYCBP, MYCBP2, MYCL, MYD88,
MYDGF, MYEF2, MYG1, MYH10, MYH14, MYH9, MYH9-DT, MYL12-AS1, MYL12A, MYL12B, MYL5, MYL6, MYL6B, MYL6B-AS1, MYL9, MYLIP, MYNN, MYO10, MYO15B, MYO18A, MYO19, MYO1B, MYO1B-AS1, MYO1C, MYO1D,
MYO1F, MYO5A, MYO5B, MYO5C, MYO6, MYO7A, MYO9A, MYO9B, MYOM3, MYORG, MYPOP, MYRF, MYRIP, MYSM1, MZF1, MZT1, MZT2A, MZT2B, N4BP1, N4BP2, N4BP2L1, N4BP2L2, N4BP3, NAA10, NAA15,
NAA16, NAA20, NAA25, NAA30, NAA35, NAA38, NAA40, NAA50, NAA50P2, NAA60, NAA80, NAAA, NAALAD2, NAALADL1, NAB1, NAB2, NABP1, NABP2, NACA, NACC2, NADK, NADK2, NADSYN1, NAE1, NAF1,
NAGA, NAGK, NAGLU, NAGPA, NAGPA-AS1, NAGS, NAIF1, NALF2, NAMPT, NAMPT-AS1, NANOS1, NANP, NANS, NAP1L1, NAP1L4, NAPA, NAPB, NAPEPLD, NAPG, NAPRT, NARF, NARF-AS2, NARS1, NARS2, NASP,
NAT1, NAT10, NAT14, NAT9, NATD1, NAV2, NAXD, NAXE, NBAS, NBEA, NBEAL1, NBEAL2, NBN, NBPF1, NBPF11, NBPF12, NBPF14, NBPF15, NBPF19, NBPF25P, NBPF26, NBPF3, NBPF9, NBR1, NBR2,
NCAPD2, NCAPD3, NCAPG, NCAPG2, NCAPH, NCAPH2, NCBP1, NCBP2, NCBP2AS2, NCBP3, NCDN, NCEH1, NCK1, NCK1-DT, NCK2, NCKAP1, NCKAP5L, NCKIPSD, NCLN, NCMAP, NCOA1, NCOA2, NCOA3, NCOA4, NCOA5,
NCOA6, NCOA7, NCOR1, NCOR2, NCR3LG1, NCSTN, NDC80, NDE1, NDEL1, NDFIP1, NDFIP2, NDFIP2-AS1, NDOR1, NDRG1, NDRG2, NDRG3, NDST1, NDST2, NDUFA10, NDUFA11, NDUFA12, NDUFA13, NDUFA2, NDUFA3, NDUFA5,
NDUFA6, NDUFA6-DT, NDUFA7, NDUFA8, NDUFA9, NDUFAB1, NDUFAF1, NDUFAF2, NDUFAF3, NDUFAF4, NDUFAF5, NDUFAF6, NDUFAF7, NDUFAF8, NDUFB1, NDUFB10, NDUFB11, NDUFB2, NDUFB2-AS1, NDUFB3, NDUFB4, NDUFB5, NDUFB6, NDUFB7, NDUFB8,
NDUFB9, NDUFC1, NDUFC2, NDUFC2-KCTD14, NDUFS2, NDUFS3, NDUFS4, NDUFS5, NDUFS6, NDUFS7, NDUFS8, NDUFV1, NDUFV1-DT, NDUFV2, NDUFV2-AS1, NDUFV3, NEAT1, NEBL, NECAB2, NECAB3, NECAP1, NECAP2, NECTIN1, NECTIN2, NECTIN3,
NEDD1, NEDD4, NEDD4L, NEDD8, NEDD8-MDP1, NEDD9, NEFH, NEIL1, NEIL2, NEIL3, NEK1, NEK11, NEK2, NEK2-DT, NEK3, NEK4, NEK5, NEK6, NEK7, NEK8, NEK9, NELFA, NELFB, NELFCD, NELFE,
NEMF, NEMP1, NEMP2, NEMP2-DT, NENF, NEO1, NEPRO-AS1, NES, NET1, NETO2, NEU1, NEU3, NEU4, NEURL2, NEURL4, NF1, NF2, NFASC, NFAT5, NFATC1, NFATC2, NFATC2IP, NFATC3, NFATC4, NFE2,
NFE2L1, NFE2L1-DT, NFE2L2, NFE2L3, NFE4, NFIA, NFIB, NFIC, NFIL3, NFIX, NFKB1, NFKB2, NFKBIA, NFKBIB, NFKBID, NFKBIE, NFKBIL1, NFKBIZ, NFRKB, NFS1, NFU1, NFX1, NFXL1, NFYB, NFYC,
NGDN, NGEF, NGFR, NGLY1, NGRN, NHEJ1, NHERF1, NHLH1, NHLRC1, NHLRC2, NHLRC3, NHLRC4, NHP2, NHSL1, NHSL3, NIBAN2, NIBAN3, NICN1, NICOL1, NID1, NIF3L1, NIFK, NIFK-AS1, NIN, NINJ1,
NINL, NIP7, NIPA1, NIPA2, NIPAL1, NIPAL2, NIPBL, NIPSNAP1, NIPSNAP2, NIPSNAP3A, NIPSNAP3B, NISCH, NIT1, NIT2, NKAIN4, NKAPD1, NKAPP1, NKD1, NKIRAS1, NKIRAS2, NKPD1, NKRF, NKTR, NKX2-5, NKX3-1,
NLE1, NLGN2, NLGN4Y, NLK, NLN, NLRC5, NLRP1, NLRP14, NLRX1, NMB, NMD3, NME1, NME1-NME2, NME2, NME3, NME4, NME6, NMNAT1, NMNAT3, NMRAL1, NMRK1, NMT1, NMT2, NMU, NNMT,
NNT, NOA1, NOAZFP, NOB1, NOC2L, NOC3L, NOC4L, NOCT, NOD1, NOL10, NOL11, NOL3, NOL4L, NOL6, NOL7, NOL8, NOL9, NOLC1, NOM1, NOMO1, NOMO2, NOMO3, NONO, NOP10, NOP14,
NOP16, NOP2, NOP35P1, NOP53, NOP56, NOP58, NOP9, NOPCHAP1, NORAD, NOS1AP, NOS3, NOSIP, NOTCH2, NOTCH2NLA, NOTUM, NOX5, NOXA1, NOXO1, NPAS2, NPAT, NPB, NPC1, NPC1L1, NPC2, NPDC1,
NPEPPS, NPEPPSP1, NPHP1, NPHP3, NPHP3-ACAD11, NPHP3-AS1, NPHP4, NPIPB2, NPL, NPLOC4, NPM1, NPM2, NPM3, NPNT, NPPA-AS1, NPPC, NPRL2, NPRL3, NPSR1-AS1, NPTN, NPTXR, NPW, NQO1, NQO1-DT, NQO2,
NQO2-AS1, NR0B2, NR1D1, NR1D2, NR1H2, NR1H3, NR1H4, NR2C1, NR2C2, NR2C2AP, NR2F1-AS1, NR2F2, NR2F2-AS1, NR2F6, NR3C1, NR3C2, NR4A1, NR4A2, NR4A3, NR5A1, NR5A2, NR6A1, NRARP, NRAS, NRAV,
NRBF2, NRBP1, NRBP2, NRDC, NRDE2, NREP, NRF1, NRIP1, NRIP3, NRIP3-DT, NRL, NRM, NRROS, NRSN2, NRSN2-AS1, NSA2, NSD1, NSD2, NSD3, NSDHL, NSFL1C, NSL1, NSMAF, NSMCE1, NSMCE1-DT,
NSMCE2, NSMCE3, NSMCE4A, NSMF, NSRP1, NSUN2, NSUN3, NSUN4, NSUN5, NSUN6, NT5C, NT5C2, NT5C3A, NT5C3B, NT5DC1, NT5DC2, NT5DC3, NT5E, NT5M, NTAN1, NTAQ1, NTHL1, NTMT1, NTN3, NTN4,
NTPCR, NTRK1, NUAK2, NUB1, NUBP2, NUBPL, NUCB2, NUCKS1, NUCLEOLIN, NUDC, NUDCD1, NUDCD2, NUDCD3, NUDT1, NUDT13, NUDT14, NUDT16, NUDT16-DT, NUDT16L1, NUDT17, NUDT18, NUDT19, NUDT21, NUDT22, NUDT3,
NUDT4, NUDT5, NUDT6, NUDT7, NUDT8, NUDT9, NUF2, NUFIP1, NUFIP2, NUMA1, NUMBL, NUP107, NUP133, NUP153, NUP155, NUP160, NUP188, NUP205, NUP210, NUP214, NUP35, NUP37, NUP42, NUP43, NUP50,
NUP50-DT, NUP54, NUP58, NUP62, NUP85, NUP88, NUP93, NUP93-DT, NUP98, NUPR1, NUS1, NUSAP1, NUTF2, NUTM1, NUTM2A-AS1, NUTM2B-AS1, NVL, NXF1, NXN, NXNL2, NXPE3, NXPH3, NXT1, NXT2, NYAP1,
OAF, OARD1, OAS3, OAT, OAZ1, OAZ2, OAZ3, OBI1, OBSL1, OCEL1, OCIAD1, OCLN, OCRL, ODAD1, ODAD3, ODAD4, ODC1, ODF2, ODR4, OGA, OGDH, OGFOD1, OGFOD2, OGFOD3, OGFR,
OGFR-AS1, OGFRL1, OGG1, OGT, OIP5, OIP5-AS1, OLA1, OLFM2, OLMALINC, OMA1, ONECUT1, ONECUT2, OPA1, OPA3, OPHN1, OPLAH, OPN3, OPRL1, OPTN, OR10U1P, OR2AI1P, OR2U2P, OR51B5, OR7E14P, ORAI1,
ORAI2, ORAI3, ORC1, ORC2, ORC3, ORC4, ORC5, ORC6, ORMDL1, ORMDL2, ORMDL3, OS9, OSBP2, OSBPL10, OSBPL11, OSBPL3, OSBPL5, OSBPL6, OSBPL7, OSBPL8, OSBPL9, OSCAR, OSCP1, OSER1, OSER1-DT,
OSGEP, OSGEPL1, OSGEPL1-AS1, OSGIN1, OSGIN2, OSMR, OSR2, OST4, OSTC, OSTF1, OSTM1, OTUB1, OTUD1, OTUD3, OTUD4, OTUD5, OTUD6B, OTUD6B-AS1, OTUD7B, OTULIN, OTULIN-DT, OTX1, OXA1L, OXA1L-DT, OXCT1,
OXLD1, OXNAD1, OXR1, OXSM, OXSR1, P2RX4, P2RX6, P2RY2, P2RY6, P3H1, P3H3, P3H4, P4HA1, P4HA2, P4HB, PA2G4, PAAF1, PABIR1, PABIR2, PABPC1, PABPC1L, PABPC4, PABPN1, PACC1, PACRG,
PACRGL, PACS1, PACS2, PACSIN2, PACSIN3, PAF1, PAFAH1B1, PAFAH1B2, PAFAH1B3, PAG1, PAGR1, PAH, PAICS, PAIP1, PAIP2, PAK1, PAK1IP1, PAK2, PAK4, PALB2, PALLD, PALS1, PALS2, PAM, PAM16,
PAN2, PAN3, PANK1, PANK1-AS1, PANK2, PANK3, PANK4, PANX1, PANX2, PAOX, PAPOLA, PAPOLG, PAPSS1, PAQR3, PAQR4, PAQR8, PAQR9, PAQR9-AS1, PARAIL, PARD6A, PARD6B, PARD6G-AS1, PARG, PARGP1, PARK7,
PARK7P1, PARL, PARN, PARP1, PARP10, PARP12, PARP14, PARP16, PARP2, PARP3, PARP4, PARP6, PARP9, PARPBP, PARS2, PART1, PARVA, PARVB, PASK, PATJ, PATL1, PATL1-DT, PATL2, PATZ1, PAWR,
PAWRP1, PAXBP1, PAXBP1-AS1, PAXIP1, PAXIP1-DT, PBDC1, PBK, PBLD, PBRM1, PBX2, PBX3, PBX4, PC, PCAT7, PCBD1, PCBD2, PCBP1, PCBP1-AS1, PCBP2, PCBP3, PCBP4, PCCA, PCCB, PCDH1, PCDH12,
PCDH9, PCDHB2, PCDHGA1, PCDHGA12, PCDHGB1, PCED1A, PCED1B, PCF11, PCGF1, PCGF2, PCGF3, PCGF3-AS1, PCGF5, PCGF6, PCID2, PCIF1, PCK2, PCLAF, PCM1, PCMT1, PCMTD1, PCMTD2, PCNA, PCNP, PCNT,
PCNX1, PCNX3, PCNX4, PCNX4-DT, PCSK1N, PCSK4, PCSK6, PCSK7, PCSK9, PCTP, PCYOX1, PCYOX1L, PCYT1A, PCYT2, PDAP1, PDCD10, PDCD11, PDCD2, PDCD2L, PDCD4, PDCD5, PDCD6, PDCD6IP, PDCD6IPP2, PDCD7,
PDCL, PDCL3, PDE11A, PDE3B, PDE4A, PDE4DIP, PDE4DIPP6, PDE6D, PDE7A, PDE8A, PDE9A, PDF, PDGFA, PDGFA-DT, PDGFB, PDGFC, PDGFD, PDGFRB, PDHA1, PDHX, PDIA3, PDIA4, PDIA5, PDIA6, PDIK1L,
PDK1, PDK2, PDK3, PDLIM1, PDLIM2, PDLIM3, PDLIM5, PDLIM7, PDP1, PDP2, PDPK1, PDPR, PDPR2P, PDS5A, PDS5B, PDSS1, PDSS2, PDXDC1, PDXDC2P, PDXDC2P-NPIPB14P, PDXK, PDXP, PDXP-DT, PDZD11, PDZD7,
PDZD8, PDZK1, PEA15, PEAK1, PEBP4, PECR, PEDS1, PEDS1-UBE2V1, PEF1, PEG10, PEG3, PELATON, PELI1, PELI3, PELO, PELO-AS1, PELP1, PELP1-DT, PEMT, PEPD, PER1, PER2, PER3, PERP, PES1,
PET100, PET117, PEX1, PEX10, PEX11A, PEX11B, PEX12, PEX13, PEX14, PEX16, PEX19, PEX2, PEX26, PEX3, PEX39, PEX5, PEX6, PEX7, PFAS, PFDN2, PFDN4, PFDN5, PFDN6, PFKFB2, PFKFB3,
PFKFB3-AS1, PFKFB4, PFKL, PFKM, PFKP, PFN1, PFN2, PFN4, PGAM1, PGAM5, PGAP1, PGAP2, PGAP3, PGAP4, PGAP6, PGBD1, PGBD2, PGBD4, PGC, PGD, PGF, PGGHG, PGGT1B, PGK1, PGLS,
PGLS-DT, PGM1, PGM2, PGM2L1, PGM3, PGP, PGPEP1, PGRMC1, PGRMC2, PGS1, PHACTR2, PHACTR4, PHAF1, PHAX, PHB1, PHB2, PHC2, PHC3, PHETA1, PHF1, PHF10, PHF11, PHF12, PHF13, PHF14,
PHF19, PHF2, PHF20, PHF20L1, PHF21A, PHF23, PHF3, PHF5A, PHF6, PHF7, PHF8, PHGDH, PHIP, PHKA1, PHKA2, PHKB, PHKG2, PHLDA1, PHLDA2, PHLDA3, PHLDB1, PHLDB2, PHLDB3, PHLPP1, PHLPP2,
PHOSPHO2, PHPT1, PHRF1, PHTF1, PHTF2, PHYH, PHYHD1, PHYHIP, PHYHIPL, PHYKPL, PI4K2A, PI4K2B, PI4KA, PI4KAP1, PI4KB, PIAS1, PIAS2, PIAS3, PIAS4, PIBF1, PICALM, PICK1, PIDD1, PIERCE1, PIERCE2,
PIEZO1, PIEZO2, PIF1, PIGA, PIGB, PIGBOS1, PIGC, PIGF, PIGG, PIGH, PIGK, PIGL, PIGM, PIGN, PIGO, PIGO-AS1, PIGP, PIGQ, PIGS, PIGT, PIGU, PIGV, PIGW, PIGX, PIGZ,
PIH1D1, PIH1D2, PIK3C2A, PIK3C2B, PIK3CA, PIK3CA-DT, PIK3CB, PIK3CD, PIK3CD-AS2, PIK3IP1, PIK3R1, PIK3R2, PIK3R3, PIK3R4, PIKFYVE, PIM1, PIM2, PIM3, PIMREG, PIN1, PIN1-DT, PIN4, PINK1, PINX1, PIP4K2A,
PIP4K2B, PIP4K2C, PIP4P1, PIP4P2, PIP5K1A, PIP5K1B, PIP5K1C, PIP5KL1, PIPOX, PIR, PISD, PITHD1, PITPNA, PITPNA-AS1, PITPNB, PITPNC1, PITPNM1, PITPNM2, PITRM1, PITX1, PITX1-AS1, PITX3, PIWIL4, PJA1, PJA2,
PJVK, PKD1, PKD1L2, PKD2, PKD2L2, PKDCC, PKIA, PKIB, PKIG, PKLR, PKM, PKMYT1, PKN1, PKN2, PKN3, PKNOX1, PKP2, PKP3, PKP4, PKP4-AS1, PLA2G12A, PLA2G15, PLA2G4C, PLA2G4E-AS1, PLA2G6,
PLAA, PLAAT3, PLAG1, PLAGL1, PLAGL2, PLAU, PLAUR, PLBD1-AS1, PLBD2, PLCB2, PLCB3, PLCD1, PLCD3, PLCG1, PLCXD1, PLCXD2, PLD1, PLD2, PLD3, PLD6, PLEC, PLEKHA1, PLEKHA2, PLEKHA3, PLEKHA4,
PLEKHA5, PLEKHA6, PLEKHA7, PLEKHA8, PLEKHA8P1, PLEKHB1, PLEKHB2, PLEKHF1, PLEKHF2, PLEKHG2, PLEKHG3, PLEKHG4, PLEKHG5, PLEKHG6, PLEKHH1, PLEKHH2, PLEKHH3, PLEKHJ1, PLEKHM1, PLEKHM1P1, PLEKHM2, PLEKHM3, PLEKHO1, PLEKHO2, PLGRKT,
PLIN2, PLIN3, PLIN4, PLIN5, PLK1, PLK2, PLK3, PLK4, PLLP, PLOD1, PLOD2, PLOD3, PLP2, PLPBP, PLPP1, PLPP3, PLPP5, PLPP6, PLPP7, PLPPR1, PLPPR2, PLPPR3, PLRG1, PLS1, PLS3,
PLSCR1, PLSCR3, PLTP, PLXNA2, PLXNA3, PLXNB1, PLXNB2, PLXNB3, PLXNC1, PLXND1, PM20D2, PMAIP1, PMEL, PMF1, PMF1-BGLAP, PML, PMM1, PMP22, PMPCA, PMPCB, PMS1, PMS2, PMS2CL, PMS2P3, PMS2P4,
PMVK, PNCK, PNISR, PNKD, PNKP, PNMA1, PNMA8A, PNMT, PNN, PNO1, PNP, PNPLA2, PNPLA3, PNPLA4, PNPLA6, PNPLA7, PNPLA8, PNPO, PNPT1, PNRC1, PNRC2, POC1A, POC5, PODXL2, POFUT1,
POFUT2, POFUT3, POFUT4, POGK, POGLUT1, POGLUT2, POGLUT3, POGZ, POLA1, POLA2, POLB, POLD1, POLD2, POLD3, POLD4, POLDIP2, POLDIP3, POLE, POLE2, POLE3, POLE4, POLG, POLG-DT, POLG2, POLH,
POLI, POLK, POLL, POLM, POLN, POLQ, POLR1A, POLR1B, POLR1C, POLR1E, POLR1F, POLR1G, POLR1H, POLR1HASP, POLR2B, POLR2C, POLR2D, POLR2E, POLR2F, POLR2G, POLR2H, POLR2I, POLR2J, POLR2J3-UPK3BL2, POLR2J4,
POLR2K, POLR2L, POLR2M, POLR3A, POLR3B, POLR3C, POLR3D, POLR3E, POLR3F, POLR3G, POLR3GL, POLR3H, POLR3K, POLRMT, POM121, POM121C, POMGNT1, POMGNT2, POMK, POMP, POMT1, POMT2, POMZP3, PON2, PON3,
POP1, POP4, POP5, POP7, POR, PORCN, PORCN-DT, POT1, POU2AF3, POU2F1, POU2F3, POU4F1, PPA1, PPA2, PPAN, PPAN-P2RY11, PPARA, PPARD, PPARG, PPARGC1A, PPARGC1B, PPAT, PPCDC, PPCS, PPDPF,
PPEF1, PPFIA1, PPFIA3, PPFIBP1, PPFIBP2, PPHLN1, PPIA, PPIB, PPIC, PPID, PPIE, PPIF, PPIG, PPIH, PPIL1, PPIL2, PPIL3, PPIL4, PPIL6, PPIP5K2, PPL, PPM1A, PPM1B, PPM1D, PPM1F,
PPM1G, PPM1H, PPM1J, PPM1K, PPM1K-DT, PPM1L, PPM1M, PPM1N, PPME1, PPOX, PPP1CA, PPP1CB, PPP1CC, PPP1R10, PPP1R11, PPP1R12A, PPP1R12A-AS1, PPP1R12B, PPP1R12C, PPP1R13B, PPP1R13B-DT, PPP1R13L, PPP1R14A, PPP1R14B, PPP1R14B-AS1,
PPP1R14C, PPP1R14D, PPP1R15A, PPP1R15B, PPP1R16A, PPP1R16B, PPP1R18, PPP1R2, PPP1R21, PPP1R26, PPP1R26-AS1, PPP1R35, PPP1R35-AS1, PPP1R37, PPP1R3B, PPP1R3C, PPP1R3D, PPP1R3E, PPP1R3F, PPP1R3G, PPP1R42, PPP1R7, PPP1R8, PPP1R9A, PPP1R9B,
PPP2CA, PPP2CB, PPP2R1A, PPP2R1B, PPP2R2A, PPP2R2D, PPP2R3B, PPP2R3C, PPP2R5A, PPP2R5B, PPP2R5C, PPP2R5D, PPP2R5E, PPP3CA, PPP3CA-DT, PPP3CB, PPP3CB-AS1, PPP3CC, PPP3R1, PPP4C, PPP4R1, PPP4R2, PPP4R3A, PPP4R3B, PPP4R3B-DT,
PPP4R4, PPP5C, PPP5D1P, PPP6C, PPP6R1, PPP6R2, PPP6R3, PPRC1, PPT1, PPT2, PPT2-EGFL8, PPTC7, PPWD1, PQBP1, PRADC1, PRAG1, PRANCR, PRAP1, PRC1, PRCC, PRCD, PRCP, PRDM10, PRDM10-DT, PRDM11,
PRDM15, PRDM2, PRDM4, PRDM9, PRDX1, PRDX2, PRDX3, PRDX4, PRDX5, PRDX6, PREB, PRECSIT, PRELID1, PRELID2, PRELID3A, PRELID3B, PREP, PREPL, PREX1, PRH1, PRH1-PRR4, PRICKLE3, PRIM1, PRIM2, PRIMPOL,
PRKAA1, PRKAA2, PRKAB1, PRKAB1-AS1, PRKAB2, PRKACA, PRKACB, PRKAG1, PRKAG2, PRKAR1A, PRKAR1B, PRKAR1B-AS1, PRKAR2A, PRKAR2A-AS1, PRKCA, PRKCD, PRKCE, PRKCG, PRKCH, PRKCI, PRKCQ, PRKCQ-AS1, PRKCSH, PRKCZ, PRKCZ-DT,
PRKD2, PRKD3, PRKD3-DT, PRKDC, PRKG1-AS1, PRKN, PRKRA, PRKRIP1, PRKY, PRLH, PRLR, PRMT1, PRMT2, PRMT2IP, PRMT3, PRMT5, PRMT5-DT, PRMT6, PRMT7, PRMT9, PRNP, PROC, PROCA1, PROCR, PRODH2,
PRODHLP, PROKR1, PROM1, PRORP, PRORSD1P, PROS1, PROSER1, PROSER2, PROSER3, PROX1, PROX1-AS1, PROZ, PRP4K, PRPF18, PRPF3, PRPF31, PRPF38A, PRPF38B, PRPF39, PRPF39-DT, PRPF4, PRPF40A, PRPF40B, PRPF6, PRPF8,
PRPS1, PRPS2, PRPSAP1, PRPSAP2, PRR11, PRR12, PRR13, PRR14, PRR14L, PRR15, PRR3, PRR4, PRR5, PRR5-ARHGAP8, PRR7, PRRC1, PRRC2A, PRRC2B, PRRC2C, PRRG1, PRRG2, PRRT1, PRRT1B, PRRT2, PRRT3-AS1,
PRSS16, PRSS21, PRSS27, PRSS36, PRSS8, PRTG, PRUNE1, PRXL2A, PRXL2B, PRXL2C, PSAP, PSAT1, PSCA, PSD2-AS1, PSD3, PSD4, PSEN1, PSEN2, PSENEN, PSIP1, PSKH1, PSMA1, PSMA2, PSMA3, PSMA3-AS1,
PSMA4, PSMA5, PSMA6, PSMA7, PSMB1, PSMB10, PSMB2, PSMB3, PSMB4, PSMB5, PSMB6, PSMB7, PSMB8, PSMB8-AS1, PSMB9, PSMC1, PSMC2, PSMC3, PSMC3IP, PSMC4, PSMC5, PSMC6, PSMD1, PSMD10, PSMD11,
PSMD12, PSMD13, PSMD14, PSMD14-DT, PSMD2, PSMD3, PSMD4, PSMD5, PSMD6, PSMD7, PSMD7-DT, PSMD8, PSMD9, PSME1, PSME2, PSME3, PSME3IP1, PSME4, PSMF1, PSMG1, PSMG2, PSMG3, PSMG3-AS1, PSMG4, PSPC1,
PSPH, PSRC1, PSTK, PSTPIP1, PSTPIP2, PTAR1, PTBP1, PTBP2, PTBP3, PTCD1, PTCD2, PTCD3, PTCH1, PTCH2, PTDSS1, PTDSS2, PTEN, PTENP1, PTENP1-AS, PTGDS, PTGER3, PTGES2, PTGES2-DT, PTGES3, PTGES3L,
PTGES3L-AARSD1, PTGFRN, PTGR2, PTGR3, PTK2, PTK2B, PTK6, PTK7, PTMA, PTMS, PTOV1, PTOV1-AS1, PTP4A1, PTP4A2, PTP4A3, PTPA, PTPDC1, PTPMT1, PTPN1, PTPN11, PTPN12, PTPN14, PTPN18, PTPN2, PTPN21,
PTPN23, PTPN23-DT, PTPN3, PTPN4, PTPN6, PTPN9, PTPRA, PTPRF, PTPRG, PTPRH, PTPRJ, PTPRK, PTPRN2, PTPRS, PTPRU, PTRH1, PTRH2, PTRHD1, PTS, PTTG1, PTTG1IP, PUDP, PUF60, PUM1, PUM2,
PUM3, PURA, PURB, PURG, PUS1, PUS10, PUS3, PUS7, PUS7L, PUSL1, PVALEF, PVR, PVT1, PWP1, PWP2, PWWP2A, PWWP2B, PWWP3A, PXDC1, PXK, PXMP2, PXN, PXN-AS1, PXT1, PXYLP1,
PYCARD, PYCR1, PYCR2, PYCR3, PYGB, PYGL, PYGO2, PYM1, PYROXD1, PYROXD2, PYURF, PYY, QARS1, QDPR, QKI, QNG1, QPCTL, QRICH1, QRSL1, QSER1, QSOX1, QSOX2, QTGAL, QTMAN, QTRT1,
R3HCC1, R3HCC1L, R3HDM1, R3HDM2, R3HDM2-DT, R3HDM4, R3HDML-AS1, RAB10, RAB11A, RAB11B, RAB11B-AS1, RAB11FIP1, RAB11FIP2, RAB11FIP3, RAB11FIP4, RAB11FIP5, RAB12, RAB13, RAB14, RAB15, RAB18, RAB1A, RAB1B, RAB20, RAB21,
RAB22A, RAB23, RAB24, RAB26, RAB27A, RAB28, RAB29, RAB2A, RAB2B, RAB30, RAB30-DT, RAB31, RAB32, RAB33B, RAB33B-AS1, RAB35, RAB35-AS1, RAB37, RAB3A, RAB3D, RAB3GAP1, RAB3GAP2, RAB3IL1, RAB3IP, RAB3IP-DT,
RAB40B, RAB40C, RAB42, RAB43, RAB4A, RAB4A-AS1, RAB4B, RAB5A, RAB5B, RAB5C, RAB5IF, RAB6A, RAB7A, RAB8A, RAB8B, RAB9A, RABAC1, RABEP1, RABEP2, RABEPK, RABGAP1, RABGAP1L, RABGAP1L-DT, RABGEF1, RABGGTA,
RABGGTB, RABIF, RABL2A, RABL2B, RABL3, RABL6, RAC1, RAC3, RACGAP1, RACK1, RAD1, RAD17, RAD18, RAD21, RAD21L1, RAD23A, RAD23B, RAD50, RAD51, RAD51-AS1, RAD51AP1, RAD51C, RAD51D, RAD52, RAD54L,
RAD9A, RAD9B, RADIL, RAE1, RAET1E-AS1, RAET1K, RAF1, RAG1, RAG2, RAI1, RAI14, RALA, RALB, RALBP1, RALGAPA1, RALGAPA1P1, RALGAPA2, RALGAPB, RALGDS, RALGPS1, RALGPS2, RALY, RAMAC, RAMP2, RAMP2-AS1,
RAN, RANBP1, RANBP10, RANBP2, RANBP3, RANBP3-DT, RANBP6, RANBP9, RANGAP1, RANGRF, RAP1A, RAP1B, RAP1GAP, RAP1GAP2, RAP1GDS1, RAP2B, RAP2C, RAP2C-AS1, RAPGEF1, RAPGEF2, RAPGEF3, RAPGEF5, RAPGEF6, RAPH1, RARA,
RARB, RARG, RARRES2, RARS1, RARS2, RASA1, RASA2, RASAL2, RASAL2-AS1, RASD1, RASD2, RASGRF2, RASIP1, RASL10B, RASL11A, RASL11B, RASSF1, RASSF1-AS1, RASSF3, RASSF3-AS1, RASSF4, RASSF5, RASSF7, RASSF8, RASSF8-AS1,
RAVER1, RAVER2, RB1, RB1-DT, RB1CC1, RBAK, RBAK-RBAKDN, RBBP4, RBBP5, RBBP6, RBBP7, RBBP8, RBBP8NL, RBBP9, RBCK1, RBFA, RBFOX2, RBIS, RBKS, RBL1, RBL2, RBM10, RBM12, RBM12B, RBM12B-DT,
RBM14, RBM14-RBM4, RBM15, RBM15-AS1, RBM15B, RBM17, RBM18, RBM19, RBM22, RBM25, RBM26, RBM26-AS1, RBM27, RBM27-POU4F3, RBM28, RBM3, RBM33, RBM33-DT, RBM34, RBM38, RBM39, RBM4, RBM42, RBM45, RBM47,
RBM48, RBM4B, RBM5, RBM6, RBM7, RBM8A, RBMS1, RBMX, RBMX2, RBMXL1, RBP4, RBP5, RBPJ, RBPMS, RBPMS-AS1, RBSN, RBX1, RC3H1, RC3H1-DT, RC3H2, RCAN1, RCAN3, RCBTB1, RCBTB2, RCC1,
RCC1L, RCC2, RCCD1, RCE1, RCL1, RCN1, RCN2, RCOR1, RCOR2, RCOR3, RCSD1, RDH10, RDH11, RDH13, RDM1P5, RDX, RECK, RECQL, RECQL4, RECQL5, REEP2, REEP3, REEP4, REEP5, REEP6,
REL, REL-DT, RELA, RELB, RELCH, RELL1, RELL2, RELN, RELT, REPIN1, REPS1, RER1, RERE, RESF1, REST, RETREG2, RETREG3, RETSAT, REV1, REV3L, REX1BD, REXO1, REXO2, REXO4, REXO5,
RF02164, RFC1, RFC2, RFC3, RFC4, RFC5, RFESD, RFFL, RFK, RFNG, RFPL4B, RFT1, RFWD3, RFX1, RFX2, RFX3, RFX6, RFX7, RFXANK, RFXAP, RGCC, RGL1, RGL2, RGL3, RGMB,
RGMB-AS1, RGN, RGP1, RGPD8, RGR, RGS10, RGS12, RGS14, RGS19, RGS2, RGS20, RGS3, RGS5, RGS9BP, RHAG, RHBDD1, RHBDD2, RHBDD3, RHBDF1, RHBDF2, RHBDL1, RHBG, RHCE, RHEB, RHEBL1,
RHNO1, RHOA, RHOB, RHOBTB1, RHOBTB2, RHOBTB3, RHOC, RHOD, RHOF, RHOG, RHOQ, RHOT1, RHOT2, RHPN1, RHPN1-AS1, RHPN2, RIBC1, RIC1, RIC8A, RIC8B, RICTOR, RIDA, RIF1, RIGI, RILP,
RILPL1, RILPL2, RIMBP3, RIMOC1, RIMS3, RIN1, RIN3, RING1, RINL, RINT1, RIOK1, RIOK2, RIOK3, RIOX1, RIOX2, RIPK1, RIPK2, RIPK4, RIPOR1, RIT1, RITA1, RLF, RLIG1, RLIM, RMC1,
RMDN1, RMDN2, RMDN3, RMI1, RMI2, RMND1, RMND5B, RMP24, RMP64, RMRP, RN7SK, RN7SKP175, RN7SKP192, RN7SKP210, RN7SL1, RN7SL184P, RN7SL2, RN7SL296P, RN7SL356P, RN7SL513P, RN7SL521P, RN7SL525P, RN7SL621P, RN7SL774P, RN7SL832P,
RNA5SP146, RNA5SP155, RNA5SP174, RNA5SP18, RNA5SP207, RNA5SP21, RNA5SP241, RNA5SP283, RNA5SP289, RNA5SP493, RNA5SP528, RNASE4, RNASEH1, RNASEH1-DT, RNASEH2A, RNASEH2B, RNASEH2C, RNASEK, RNASEK-C17orf49, RNASET2, RND1, RND2, RNF10, RNF103, RNF103-CHMP3,
RNF11, RNF111, RNF113A, RNF114, RNF115, RNF121, RNF122, RNF123, RNF126, RNF128, RNF130, RNF138, RNF139, RNF139-DT, RNF14, RNF141, RNF144A, RNF144B, RNF145, RNF146, RNF149, RNF157, RNF166, RNF167, RNF168,
RNF169, RNF170, RNF181, RNF182, RNF185, RNF187, RNF19A, RNF19B, RNF2, RNF20, RNF207, RNF208, RNF213, RNF213-AS1, RNF214, RNF215, RNF216, RNF216P1, RNF217, RNF220, RNF224, RNF227, RNF24, RNF25, RNF26,
RNF31, RNF32, RNF32-DT, RNF34, RNF38, RNF4, RNF40, RNF41, RNF43, RNF44, RNF5, RNF6, RNF7, RNF8, RNFT1, RNFT1-DT, RNFT2, RNGTT, RNH1, RNMT, RNPC3, RNPC3-DT, RNPEP, RNPEPL1, RNPS1,
RNU1-108P, RNU1-138P, RNU1-155P, RNU11, RNU12, RNU2-17P, RNU2-2, RNU2-37P, RNU2-4P, RNU2-63P, RNU4-1, RNU4-2, RNU4ATAC, RNU5A-1, RNU5B-1, RNU5E-4P, RNU5E-6P, RNU6-1, RNU6-2, RNU6-481P, RNU6-517P, RNU6-7, RNU6-718P, RNU6-728P, RNU6-75P,
RNU6-8, RNU6-9, RNU6-92P, RNU6-975P, RNU6-992P, RNU6ATAC, RNU7-1, RNU7-27P, RNVU1-14, RNVU1-15, RNVU1-19, RNVU1-2, RNVU1-26, RNVU1-2A, RNVU1-3, RNVU1-4, RNVU1-6, RO60, ROBO1, ROBO3, ROCK1, ROCK1P1, ROCK2, ROGDI, ROM1,
ROMO1, ROPN1L, ROR1, ROR2, RORA, RORA-AS1, RORC, RP2, RP9, RP9P, RPA1, RPA2, RPA3, RPAIN, RPAP1, RPAP2, RPAP3, RPE, RPF2, RPGR, RPGRIP1, RPGRIP1L, RPH3AL, RPIA, RPL10,
RPL10A, RPL11, RPL12, RPL13, RPL13A, RPL13P5, RPL14, RPL15, RPL17, RPL17-C18orf32, RPL18, RPL18A, RPL19, RPL21, RPL21P122, RPL21P135, RPL21P43, RPL21P62, RPL22, RPL22L1, RPL23, RPL23A, RPL23AP5, RPL23AP7, RPL23AP79,
RPL23AP8, RPL23AP82, RPL24, RPL26, RPL26L1, RPL26L1-AS1, RPL27, RPL27A, RPL28, RPL29, RPL3, RPL30, RPL31, RPL32, RPL32P3, RPL34, RPL34-DT, RPL35, RPL35A, RPL36, RPL36A, RPL36A-HNRNPH2, RPL36AL, RPL37, RPL37A,
RPL37A-DT, RPL37P1, RPL38, RPL39, RPL39L, RPL3L, RPL4, RPL41, RPL5, RPL6, RPL6P25, RPL7, RPL7A, RPL7L1, RPL8, RPL9, RPLP0, RPLP1, RPLP2, RPN1, RPN2, RPP14, RPP21, RPP25L, RPP30,
RPP38, RPP38-DT, RPP40, RPPH1, RPRD1A, RPRD1B, RPRD2, RPS10, RPS10-NUDT3, RPS10P1, RPS11, RPS12, RPS13, RPS14, RPS15, RPS15A, RPS16, RPS17, RPS17P6, RPS18, RPS19, RPS19BP1, RPS2, RPS20, RPS21,
RPS21-DT, RPS23, RPS24, RPS25, RPS26, RPS27, RPS27A, RPS27AP4, RPS27L, RPS28, RPS29, RPS29P19, RPS29P27, RPS2P32, RPS3, RPS3A, RPS4X, RPS4XP16, RPS4Y1, RPS5, RPS6, RPS6KA1, RPS6KA3, RPS6KA4, RPS6KA5,
RPS6KB1, RPS6KB2, RPS6KC1, RPS6KL1, RPS7, RPS8, RPS9, RPSA, RPSAP31, RPTOR, RPUSD1, RPUSD2, RPUSD3, RPUSD4, RRAD, RRAGA, RRAGB, RRAGC, RRAGC-DT, RRAS, RRAS2, RRBP1, RREB1, RRM1, RRM2,
RRM2B, RRN3, RRP1, RRP12, RRP15, RRP1B, RRP36, RRP7A, RRP7BP, RRP8, RRP9, RRS1, RRS1-DT, RSAD1, RSBN1, RSBN1L, RSF1, RSL1D1, RSL24D1, RSPH3, RSPRY1, RSRC1, RSRC2, RSRP1, RSU1,
RTCA, RTCB, RTEL1, RTF1, RTF2, RTKN, RTKN2, RTL10, RTL8A, RTL8C, RTN2, RTN3, RTN4, RTN4IP1, RTN4R, RTN4RL2, RTRAF, RTTN, RUBCN, RUFY1, RUFY2, RUFY3, RUNDC1, RUNDC3B, RUNX2,
RUSC1, RUSC2, RUSF1, RUSF1-DT, RUVBL1, RUVBL1-AS1, RUVBL2, RWDD1, RWDD2A, RWDD2B, RWDD3, RWDD3-DT, RWDD4, RXFP4, RXRA, RXRB, RXYLT1, RYK, S100A1, S100A10, S100A11, S100A13, S100A14, S100A16, S100A2,
S100A4, S100A6, S100P, S100PBP, S1PR2, SAAL1, SAC3D1, SACK1D, SACK1G, SACK1H, SACM1L, SACS, SAE1, SAFB, SAFB2, SALL1, SALL2, SAMD10, SAMD11, SAMD13, SAMD14, SAMD15, SAMD4A, SAMD4B, SAMD8,
SAMHD1, SAMM50, SAMMSON, SAMSN1, SAMTOR, SANBR, SAP130, SAP18, SAP25, SAP30, SAP30-DT, SAP30BP, SAP30L, SAP30L-AS1, SAPCD2, SAR1A, SAR1B, SARAF, SARDH, SARM1, SARNP, SARS1, SARS2, SART1, SART3,
SASH1, SASS6, SAT1, SAT1-DT, SAT2, SATB2, SATB2-AS1, SAV1, SAXO1, SAXO2, SAXO5, SAXO6, SAYSD1, SBDS, SBDSP1, SBF1, SBF2, SBF2-AS1, SBK1, SBNO1, SBNO1-AS1, SBNO2, SC5D, SCAANT1, SCAF1,
SCAF11, SCAF4, SCAF8, SCAI, SCAMP2, SCAMP3, SCAMP4, SCAMP5, SCAND1, SCAND3, SCAND3-AS1, SCAP, SCAPER, SCARB1, SCARB2, SCARNA13, SCARNA16, SCARNA17, SCARNA2, SCCPDH, SCD, SCFD1, SCFD2, SCG5, SCHLAP1,
SCIRT, SCLT1, SCLY, SCMH1, SCMH1-DT, SCML1, SCML2, SCN1B, SCN8A, SCN9A, SCNN1A, SCNN1D, SCO1, SCO2, SCOC, SCP2, SCPEP1, SCPPPQ1, SCRIB, SCRN1, SCRN2, SCRN3, SCYL1, SCYL2, SCYL3,
SDAD1, SDAD1P1, SDC1, SDC2, SDC3, SDC4, SDCBP, SDCBP2-AS1, SDCCAG8, SDE2, SDF2, SDF2L1, SDF4, SDHA, SDHAF1, SDHAF2, SDHAF3, SDHAF4, SDHAP1, SDHAP2, SDHAP3, SDHAP4, SDHB, SDHC, SDHD,
SDK1, SDR39U1, SDSL, SEC11A, SEC11C, SEC13, SEC14L1, SEC14L2, SEC14L5, SEC16A, SEC1P, SEC22A, SEC22B, SEC22C, SEC23A, SEC23A-AS1, SEC23B, SEC23IP, SEC24A, SEC24B, SEC24B-AS1, SEC24D, SEC31A, SEC61A1, SEC61A2,
SEC61B, SEC61G, SEC61G-DT, SEC62, SEC63, SECISBP2, SECISBP2L, SECTM1, SEH1L, SEL1L, SEL1L2, SELENBP1, SELENOF, SELENOH, SELENOI, SELENOK, SELENON, SELENOO, SELENOOLP, SELENOP, SELENOS, SELENOT, SELENOW, SELL, SEM1,
SEMA3B, SEMA3C, SEMA3F, SEMA3G, SEMA4B, SEMA4C, SEMA4F, SEMA4G, SEMA6A, SEMA6C, SEMA7A, SENP1, SENP2, SENP3, SENP5, SENP6, SENP7, SENP8, SEPHS1, SEPSECS, SEPTIN1, SEPTIN10, SEPTIN11, SEPTIN2, SEPTIN5,
SEPTIN6, SEPTIN7, SEPTIN7-DT, SEPTIN7P13, SEPTIN7P2, SEPTIN7P9, SEPTIN8, SEPTIN9, SEPTIN9-DT, SERAC1, SERBP1, SERF2, SERGEF, SERHL2, SERINC1, SERINC2, SERINC3, SERINC4, SERINC5, SERP1, SERPINA1, SERPINA11, SERPINA3, SERPINA4, SERPINA5,
SERPINA7, SERPINB1, SERPINB6, SERPINB8, SERPINB9, SERPINE1, SERPINE2, SERPINF1, SERPINF2, SERPINH1, SERPINI1, SERTAD1, SERTAD2, SERTAD3, SESN1, SESN2, SESTD1, SET, SETBP1, SETBP1-DT, SETD1A, SETD1B, SETD2, SETD3, SETD4,
SETD5, SETD6, SETD9, SETDB1, SETDB2, SETMAR, SETX, SEZ6L2, SF1, SF3A1, SF3A2, SF3A3, SF3B1, SF3B2, SF3B3, SF3B4, SF3B5, SF3B6, SFI1, SFMBT1, SFN, SFPQ, SFR1, SFSWAP, SFT2D1,
SFT2D2, SFT2D3, SFXN1, SFXN2, SFXN4, SFXN5, SGCB, SGCE, SGF29, SGK1, SGK3, SGMS1, SGMS2, SGO1, SGO2, SGPL1, SGPP1, SGSH, SGSM2, SGSM3, SGTA, SGTB, SH2B1, SH2B2, SH2B3,
SH2D2A, SH2D3A, SH2D4A, SH2D5, SH2D6, SH2D7, SH3BGR, SH3BGRL2, SH3BGRL3, SH3BP1, SH3BP2, SH3BP4, SH3BP5, SH3BP5L, SH3D19, SH3GL1, SH3GLB1, SH3GLB2, SH3PXD2A, SH3PXD2B, SH3RF1, SH3RF2, SH3TC1, SH3YL1, SHANK2,
SHARPIN, SHB, SHBG, SHC1, SHC2, SHCBP1, SHF, SHFL, SHH, SHISA5, SHISA8, SHKBP1, SHLD1, SHLD2, SHLD3, SHMT1, SHMT2, SHOC2, SHOX2, SHPK, SHPRH, SHQ1, SHROOM1, SHROOM2, SIAE,
SIAH1, SIAH2, SIDT2, SIGIRR, SIGMAR1, SIK3, SIKE1, SIL1, SIN3A, SIN3B, SINHCAF, SIPA1, SIPA1L1, SIPA1L3, SIRAL1, SIRAL2, SIRPA, SIRT1, SIRT2, SIRT3, SIRT4, SIRT5, SIRT6, SIRT7, SIVA1,
SIX1, SIX4, SIX5, SKA1, SKA2, SKA3, SKAP2, SKI, SKIC2, SKIC3, SKIC8, SKIDA1, SKIL, SKOR1-AS1, SKP1, SKP2, SLAIN1, SLAIN2, SLBP, SLC10A3, SLC10A4, SLC10A7, SLC11A2, SLC12A2, SLC12A2-DT,
SLC12A4, SLC12A5, SLC12A5-AS1, SLC12A6, SLC12A7, SLC12A9, SLC12A9-AS1, SLC13A3, SLC13A5, SLC15A4, SLC16A1, SLC16A10, SLC16A13, SLC16A3, SLC16A5, SLC16A6, SLC16A9, SLC17A2, SLC17A5, SLC17A9, SLC18B1, SLC19A1, SLC19A2, SLC1A4, SLC1A5
